Organism: Homo sapiens
Source: MSigDB 2026.2.Hs, Human Phenotype Ontology

Members (14):
COPZ1, SPTB, KLF1, STEAP3, TRNT1, TMPRSS6, GLRX5, SLC25A38, SLC11A2, SLC4A1, FDXR, GTF2E2, HBB, LPIN2

Gene set: HP_DECREASED_MEAN_CORPUSCULAR_VOLUME
Decreased mean corpuscular volume. A reduction from normal of the mean corpuscular volume, or mean cell volume (MCV) of red blood cells (usually defined as an MCV below 80 femtoliters). []
Exact source: HP:0025066
